Organism: Mus musculus
Source: miEAA, miRPathDB GO Biological process mature

microRNAs (2):
mmu-miR-3113-5p, mmu-miR-687

microRNA set: phosphatidylinositol biosynthetic process
